Relations of Homo sapiens PALM2 in MSigDB transcription factor motif sets, through Pathway Commons

PALM2 has its expression controlled by CBFA2T2; CBFA2T3; CEBPA; CRX; LEF1; NF1; PITX2; REPIN1; TFAP4; ZBTB18.